Organism: Homo sapiens
Source: miEAA, GO Annotations indirect mature

microRNAs (438):
hsa-miR-548t-3p, hsa-miR-519e-3p, hsa-miR-211-5p, hsa-miR-548k, hsa-miR-149-3p, hsa-miR-5189-5p, hsa-miR-6507-5p, hsa-miR-513b-3p, hsa-miR-612, hsa-miR-20b-5p, hsa-miR-31-3p, hsa-miR-449b-3p, hsa-miR-4452, hsa-miR-1267, hsa-miR-6734-3p, hsa-miR-4662a-5p, hsa-miR-584-3p, hsa-miR-4769-3p, hsa-miR-3129-5p, hsa-miR-4325, hsa-miR-3664-3p, hsa-miR-548z, hsa-miR-6840-3p, hsa-miR-196b-5p, hsa-miR-940,
hsa-miR-6825-5p, hsa-miR-548h-3p, hsa-miR-6808-5p, hsa-miR-3153, hsa-miR-4639-3p, hsa-miR-508-5p, hsa-miR-298, hsa-miR-548t-5p, hsa-miR-1225-3p, hsa-miR-4524a-3p, hsa-miR-4799-3p, hsa-miR-1285-3p, hsa-miR-4705, hsa-miR-4539, hsa-miR-3679-3p, hsa-miR-4493, hsa-miR-6838-5p, hsa-miR-4728-3p, hsa-miR-155-5p, hsa-miR-3919, hsa-miR-944, hsa-miR-6516-5p, hsa-miR-1182, hsa-miR-525-3p, hsa-miR-4264,
hsa-miR-3122, hsa-miR-3663-5p, hsa-miR-148b-3p, hsa-miR-4446-3p, hsa-miR-6829-3p, hsa-miR-20a-5p, hsa-miR-1827, hsa-miR-4272, hsa-miR-4793-3p, hsa-miR-197-3p, hsa-miR-532-3p, hsa-miR-3158-3p, hsa-miR-5001-3p, hsa-miR-590-3p, hsa-miR-7112-5p, hsa-miR-96-5p, hsa-miR-374c-5p, hsa-miR-486-3p, hsa-miR-224-5p, hsa-miR-6727-5p, hsa-miR-505-5p, hsa-miR-4749-3p, hsa-miR-646, hsa-miR-4703-5p, hsa-miR-1343-5p,
hsa-miR-4700-5p, hsa-miR-6752-3p, hsa-miR-362-3p, hsa-miR-759, hsa-miR-3652, hsa-miR-4720-5p, hsa-miR-374a-5p, hsa-miR-320a-3p, hsa-miR-1228-5p, hsa-miR-8088, hsa-miR-6778-3p, hsa-let-7b-5p, hsa-miR-3135b, hsa-miR-367-5p, hsa-miR-3613-3p, hsa-miR-29b-3p, hsa-miR-6754-5p, hsa-miR-1301-3p, hsa-miR-4423-5p, hsa-miR-744-5p, hsa-miR-7150, hsa-miR-615-3p, hsa-miR-4789-3p, hsa-miR-329-3p, hsa-miR-655-3p,
hsa-miR-5001-5p, hsa-miR-4522, hsa-miR-3974, hsa-miR-3196, hsa-miR-6749-3p, hsa-miR-6865-3p, hsa-miR-134-5p, hsa-miR-6763-5p, hsa-miR-936, hsa-miR-548av-5p, hsa-miR-6732-3p, hsa-miR-6856-5p, hsa-miR-4701-3p, hsa-miR-1207-5p, hsa-miR-6739-5p, hsa-miR-526b-3p, hsa-miR-585-5p, hsa-miR-1193, hsa-miR-3180, hsa-miR-4695-5p, hsa-miR-4781-3p, hsa-miR-143-5p, hsa-miR-6893-5p, hsa-miR-4999-5p, hsa-miR-1910-5p,
hsa-miR-660-3p, hsa-miR-4796-3p, hsa-miR-4667-5p, hsa-miR-199a-3p, hsa-miR-2682-3p, hsa-miR-7159-3p, hsa-miR-4749-5p, hsa-miR-149-5p, hsa-miR-4497, hsa-miR-4722-5p, hsa-miR-1260b, hsa-miR-5694, hsa-miR-223-3p, hsa-miR-6742-3p, hsa-miR-6790-5p, hsa-miR-548v, hsa-miR-6776-5p, hsa-miR-16-5p, hsa-miR-335-5p, hsa-miR-6500-3p, hsa-miR-935, hsa-miR-6501-5p, hsa-miR-5193, hsa-miR-548n, hsa-miR-3149,
hsa-miR-1271-5p, hsa-miR-6787-5p, hsa-miR-3664-5p, hsa-miR-6785-5p, hsa-miR-6826-3p, hsa-miR-548ac, hsa-miR-6126, hsa-miR-4725-3p, hsa-miR-451b, hsa-miR-769-5p, hsa-miR-6879-3p, hsa-miR-8089, hsa-miR-548o-3p, hsa-miR-4271, hsa-miR-6131, hsa-miR-1323, hsa-miR-1224-3p, hsa-miR-548aa, hsa-miR-6883-5p, hsa-miR-3913-5p, hsa-miR-6791-3p, hsa-miR-98-5p, hsa-miR-6800-3p, hsa-miR-143-3p, hsa-miR-9-5p,
hsa-miR-4759, hsa-miR-6868-5p, hsa-miR-4732-5p, hsa-miR-192-3p, hsa-miR-6791-5p, hsa-miR-6852-5p, hsa-miR-605-3p, hsa-miR-1262, hsa-miR-9-3p, hsa-miR-6827-5p, hsa-miR-6738-3p, hsa-miR-212-5p, hsa-miR-541-5p, hsa-miR-4433a-5p, hsa-miR-136-5p, hsa-miR-485-5p, hsa-miR-766-3p, hsa-miR-6810-3p, hsa-miR-1976, hsa-miR-1287-3p, hsa-miR-548az-5p, hsa-miR-15b-5p, hsa-miR-6792-3p, hsa-miR-6074, hsa-miR-2114-5p,
hsa-miR-93-5p, hsa-miR-34c-5p, hsa-miR-3187-5p, hsa-miR-199b-3p, hsa-miR-33b-3p, hsa-miR-130b-3p, hsa-miR-6733-5p, hsa-miR-4524a-5p, hsa-miR-3941, hsa-miR-6847-5p, hsa-miR-106a-5p, hsa-miR-6821-3p, hsa-miR-4441, hsa-miR-3529-3p, hsa-miR-5196-3p, hsa-miR-562, hsa-miR-1908-5p, hsa-miR-363-3p, hsa-miR-6776-3p, hsa-miR-519d-3p, hsa-miR-1260a, hsa-miR-6765-3p, hsa-miR-658, hsa-miR-3659, hsa-miR-548an,
hsa-miR-939-5p, hsa-miR-6512-3p, hsa-miR-5088-5p, hsa-miR-7160-5p, hsa-miR-25-3p, hsa-miR-6849-3p, hsa-miR-8073, hsa-miR-6807-5p, hsa-miR-1304-3p, hsa-miR-370-5p, hsa-miR-6499-3p, hsa-miR-3124-3p, hsa-miR-150-5p, hsa-miR-6085, hsa-miR-3622a-5p, hsa-miR-25-5p, hsa-miR-4706, hsa-miR-4257, hsa-miR-182-5p, hsa-miR-6781-3p, hsa-miR-5699-5p, hsa-miR-4474-5p, hsa-miR-4697-3p, hsa-miR-29a-3p, hsa-miR-378a-5p,
hsa-miR-548at-5p, hsa-miR-4486, hsa-miR-4466, hsa-miR-183-5p, hsa-miR-3150a-3p, hsa-miR-4768-3p, hsa-let-7a-5p, hsa-miR-4649-3p, hsa-miR-92b-3p, hsa-miR-4270, hsa-miR-4433a-3p, hsa-miR-5000-5p, hsa-miR-218-5p, hsa-miR-8485, hsa-miR-4311, hsa-miR-4687-5p, hsa-miR-6817-5p, hsa-miR-4691-5p, hsa-miR-210-3p, hsa-miR-4308, hsa-miR-3180-3p, hsa-miR-193b-3p, hsa-miR-6799-5p, hsa-miR-4717-3p, hsa-miR-548bb-3p,
hsa-miR-4524b-5p, hsa-miR-4735-5p, hsa-miR-6860, hsa-miR-504-3p, hsa-miR-128-3p, hsa-miR-455-3p, hsa-miR-6848-3p, hsa-miR-192-5p, hsa-miR-5008-5p, hsa-miR-548ah-5p, hsa-miR-3929, hsa-miR-6769a-3p, hsa-miR-744-3p, hsa-miR-4727-5p, hsa-miR-323b-3p, hsa-miR-598-5p, hsa-miR-367-3p, hsa-miR-5589-3p, hsa-miR-122-5p, hsa-miR-3141, hsa-miR-186-5p, hsa-miR-552-3p, hsa-miR-6872-3p, hsa-miR-6881-3p, hsa-miR-30e-3p,
hsa-miR-548d-3p, hsa-miR-4794, hsa-miR-1537-5p, hsa-miR-30a-5p, hsa-miR-6884-5p, hsa-miR-4482-3p, hsa-miR-125a-3p, hsa-miR-4658, hsa-miR-21-5p, hsa-miR-3117-3p, hsa-miR-4728-5p, hsa-miR-3667-3p, hsa-miR-664a-5p, hsa-miR-15a-5p, hsa-miR-6720-5p, hsa-miR-3609, hsa-miR-3169, hsa-miR-449b-5p, hsa-miR-3622b-5p, hsa-miR-4498, hsa-miR-3910, hsa-miR-1302, hsa-miR-5587-5p, hsa-miR-552-5p, hsa-miR-548ap-3p,
hsa-miR-4524b-3p, hsa-miR-3175, hsa-miR-375-3p, hsa-miR-222-5p, hsa-miR-378g, hsa-miR-1228-3p, hsa-miR-4775, hsa-miR-3184-5p, hsa-miR-7703, hsa-miR-186-3p, hsa-miR-409-3p, hsa-miR-32-5p, hsa-miR-6790-3p, hsa-miR-95-5p, hsa-miR-1303, hsa-miR-6086, hsa-miR-1238-3p, hsa-miR-548au-3p, hsa-miR-6758-5p, hsa-miR-27b-3p, hsa-miR-4292, hsa-miR-361-3p, hsa-miR-5692a, hsa-miR-17-5p, hsa-miR-6747-3p,
hsa-miR-204-5p, hsa-miR-543, hsa-miR-188-3p, hsa-miR-27a-3p, hsa-miR-331-3p, hsa-miR-221-5p, hsa-miR-8083, hsa-miR-4521, hsa-miR-99a-5p, hsa-miR-550a-3p, hsa-miR-6818-5p, hsa-miR-6813-5p, hsa-miR-133b, hsa-miR-29c-3p, hsa-miR-663a, hsa-miR-183-3p, hsa-miR-670-3p, hsa-miR-10a-5p, hsa-miR-328-3p, hsa-miR-423-5p, hsa-miR-6794-3p, hsa-miR-6780b-5p, hsa-miR-3681-3p, hsa-miR-4314, hsa-miR-8054,
hsa-miR-4478, hsa-miR-215-5p, hsa-miR-4701-5p, hsa-miR-106b-5p, hsa-miR-324-5p, hsa-miR-4718, hsa-miR-6801-3p, hsa-miR-4430, hsa-miR-124-3p, hsa-miR-5588-5p, hsa-miR-6768-3p, hsa-miR-544a, hsa-miR-377-5p, hsa-miR-1251-3p, hsa-miR-6843-3p, hsa-miR-3925-5p, hsa-miR-4252, hsa-miR-6736-5p, hsa-miR-603, hsa-miR-762, hsa-miR-449a, hsa-miR-661, hsa-miR-640, hsa-miR-26b-5p, hsa-miR-515-3p,
hsa-miR-1236-3p, hsa-miR-622, hsa-miR-4279, hsa-miR-221-3p, hsa-miR-4298, hsa-miR-500b-3p, hsa-miR-6856-3p, hsa-miR-216b-3p, hsa-miR-185-3p, hsa-miR-6816-5p, hsa-miR-874-5p, hsa-miR-1233-3p, hsa-miR-130b-5p, hsa-miR-424-5p, hsa-miR-6515-3p, hsa-miR-432-5p, hsa-miR-3942-5p, hsa-miR-195-5p, hsa-miR-5090, hsa-miR-6775-5p, hsa-miR-877-3p, hsa-miR-617, hsa-miR-665, hsa-miR-524-3p, hsa-miR-4652-3p,
hsa-miR-503-5p, hsa-miR-3943, hsa-miR-4668-5p, hsa-miR-147a, hsa-miR-675-5p, hsa-miR-4492, hsa-miR-497-5p, hsa-miR-574-5p, hsa-miR-133a-3p, hsa-miR-34a-5p, hsa-miR-216a-3p, hsa-miR-484, hsa-miR-92a-3p

microRNA set: neuromuscular junction (GO:0031594)
